response to X-ray
Drosophila melanogaster, Gene Ontology annotations

Any process that results in a change in state or activity of a cell or an organism (in terms of movement, secretion, enzyme production, gene expression, etc.) as a result of X-ray radiation. An X-ray is a form of electromagnetic radiation with a wavelength in the range of 10 nanometers to 100 picometers (corresponding to frequencies in the range 30 PHz to 3 EHz).

Identifier: GO:0010165
Synonyms: response to X-ray radiation stimulus
Parent terms: is a response to ionizing radiation
Child terms with annotated genes: cellular response to X-ray (4)
Aspect: biological process
Evidence codes: IBA biological aspect of ancestor; IDA direct assay; IMP mutant phenotype

Genes annotated directly (3):
- CG3448 (uncharacterized protein): involved in, IBA
- Drice (Death related ICE-like caspase): involved in, IMP PMID:16887831
- RecQ5 (RecQ5 helicase): involved in, IDA PMID:19013260

Further genes annotated to more specific terms (4):
- Dsor1 (Downstream of raf1)
- lok (loki)
- mir-ban (bantam)
- Stat92E (Signal-transducer and activator of transcription protein at 92E)
